# oculocutaneous albinism type II

Organism: Rattus norvegicus
Source: Rat Genome Database disease ontology annotations
Evidence codes: ISO sequence orthology

An oculocutaneous albinism that has material basis in an autosomal recessive mutation of the OCA2 gene on chromosome 15q12-q13.

Genes annotated directly (3):
- Oca2 (OCA2 melanosomal transmembrane protein): ISO from CTD; ISO from OMIM; ISO from ClinVar PMID:10649493; 4 more
- Mc1r (melanocortin 1 receptor): ISO from CTD; ISO from OMIM; ISO from ClinVar PMID:10631149
- Tyrp1 (tyrosinase-related protein 1): ISO from ClinVar PMID:25741868

Identifier: DOID:0070096
Synonyms: albinism 2; albinism II; Albinoidism; OCA2; OCA2-RELATED CONDITION; oculocutaneous albinism type 2
Parent terms: is a Nonsyndromic Oculocutaneous Albinism
